GO term: directional locomotion
Species: Mus musculus
Database: Gene Ontology annotations
Description: Self-propelled movement of a cell or organism from one location to another along an axis.
Identifier: GO:0033058
Parent terms: is a locomotion
Child terms with annotated genes: forward locomotion (1)
Aspect: biological process
Evidence codes: IEA electronic annotation; IGI genetic interaction; ISO sequence orthology; ISS sequence or structural similarity

Genes annotated directly (3):
- Arpin (actin-related protein 2/3 complex inhibitor): involved in, ISS; IEA; ISO
- Grin2a (glutamate receptor, ionotropic, NMDA2A (epsilon 1)): acts upstream of or within, IGI with Grin2c PMID:8987814 | involved in, IEA
- Grin2c (glutamate receptor, ionotropic, NMDA2C (epsilon 3)): acts upstream of or within, IGI with Grin2a PMID:8987814 | involved in, IEA

Further genes annotated to more specific terms (1):
Ttn
